Organism: Mus musculus
Source: RegNetwork

Targets (17):
Kmt2e, Fhip1a, Sp3, Papolg, Hspa2, Mef2a, Tmsb4x, Sgk1, Furin, Nr4a1, Hnrnpr, Ubqln2, Nsd2, Wnk1, Arpp21, Tsga10, Ranbp3

Regulator: mmu-miR-200a-5p
